GO term: positive regulation of termination of DNA-templated transcription
Species: Escherichia coli K-12
Database: Gene Ontology annotations
Description: Any process that increases the rate, frequency or extent of DNA-templated transcription termination, the process in which transcription is completed; the formation of phosphodiester bonds ceases, the RNA-DNA hybrid dissociates, and RNA polymerase releases the DNA.
Identifier: GO:0060566
Synonyms: positive regulation of DNA-dependent transcription, termination; positive regulation of DNA-templated transcription, termination; positive regulation of termination of DNA-dependent transcription; positive regulation of transcription termination, DNA-dependent
Parent terms: is a regulation of termination of DNA-templated transcription; is a positive regulation of protein-containing complex disassembly; is a positive regulation of DNA-templated transcription
Regulates: positively regulates DNA-templated transcription termination
Child terms with annotated genes: transcriptional attenuation (9)
Aspect: biological process
Evidence codes: IMP mutant phenotype

Genes annotated directly (1):
- cnu (H-NS- and StpA-binding protein): acts upstream of or within, IMP PMID:21602341

Further genes annotated to more specific terms (9):
- ilvL (ilvXGMEDA operon leader peptide)
- mgtL (leader peptide MgtL)
- pyrL (pyrBI operon leader peptide)
- rhoL (rho operon leader peptide)
- rplD (50S ribosomal subunit protein L4)
- speFL (leader peptide SpeFL)
- srmB (ATP-dependent RNA helicase SrmB)
- thrL (thr operon leader peptide)
- tnaC (tnaAB operon leader peptide)
